Transcription factor: ZNF835 (zinc finger protein 835)
Species: Homo sapiens
Database: ChEA3, Enrichr query co-occurrence library
Content: the 300 genes that most often appear with the factor in gene lists submitted for enrichment analysis

Co-occurring genes (298):
ZNF667, PEG3, DLEC1, PXDN, LHFPL3, ZNF471, PCDHGA5, FGFR1, TRIM58, CXCL10, DPYSL2, NRXN1, ZNF135, ZNF528, SERPINB8, HOOK2, EGR1, ZSCAN1, BHLHE40, DDR2, PTPRN2, SHANK2, NCOA3, ZNF492, ABCB1,
ZNF578, CADPS2, PTP4A3, PMEL, DPP6, LRIG1, RYR1, LGALS12, ZNF208, AURKB, ZNF415, DHX15, CELSR1, ANKS1B, ZNF229, CNTN1, CPA4, GALNTL6, TENM4, SGK1, ST6GAL2, ZSCAN18, MRTFA, FZD9, SORCS3,
ZNF470, HOOK1, NPTX2, RIC3, PLPPR3, PTPRS, CYP1B1, MN1, NRXN2, PCLO, TMEM132C, UCHL1, AKAP12, KIF1A, OLFM2, SOX11, DNER, CACNA1A, UNC5D, ADCY2, VCAN, PTGIS, KIT, NANOS1, DIRAS1,
SMIM29, SFMBT2, KIF5C, TINAGL1, GRIK5, CDH19, HHAT, RAI14, COL5A1, LOXL2, VAT1L, DDX25, WWC1, GNG4, NELL2, ZNF423, TNS1, TOX, RARRES2, SLC6A2, SOCS2, BCL11A, MYH11, RELN, CHEK2,
ZIK1, UNC13A, CDH2, INA, ZNF454, ARFGEF3, GDF15, CUX2, CPAMD8, COL18A1, XK, ZNF132, ZNF69, RIPOR2, CACNA1B, COLEC11, RIMS4, SH3GL2, LZTS1, GAS7, ADAMTS16, IRX1, TCEAL2, AK5, CXCL12,
SLC8A2, PKN1, RAB39B, PKIB, GHR, MAP7, ZNF677, PREX2, MOCOS, CNTN4, TRPM2, FOS, CACNA2D3, COL14A1, ZNF736, CYP21A2, GABRA5, FSTL4, PCDH1, PLEKHG4B, ZNF385D, PLXNA2, PAX6, SEL1L3, MYH7B,
POLR1G, CSMD1, SORBS2, DSCAML1, CD200, ZNF404, CACNB2, CALN1, PTN, PODXL, SYT3, NR3C2, POPDC1, PRKG1, GLDC, CHST8, MEIS2, FREM2, PCDH7, BRSK2, CCDC8, B3GAT1, PDZD4, CDH23, ABTB3,
MACC1, SHISA9, DLGAP1, NEURL1, SALL3, ZNF682, SLC24A3, LPAR1, SDK1, ADCYAP1R1, NFE2L3, TSHZ3, ST14, NOVA1, ATP8A2, PCDH9, PRNP, PPP1R9A, ADD2, SLITRK2, ADARB2, NTRK2, VLDLR, FAT4, PCDH10,
TSPAN7, NPRL3, DSCAM, CACNA1H, SIX3, ARHGAP42, ZNF493, ZNF154, DAPK1, FMN1, APBB2, GABRB3, SORL1, WDR72, TIMP3, TNS3, NRXN3, TRIM9, RBFOX1, ZNF626, RBFOX3, LRP1B, CTNNA2, NLRP2, ADAMTS8,
ZFR2, ADGRV1, SHISA2, PPP2R2B, DCC, PCDHB15, CNTNAP5, CELF2, DCLK1, TUSC1, SLC2A3, ZFP28, FOSB, RGMA, DLGAP2, CDH8, SFRP1, MMP25, ZDHHC15, ZFPM2, SPAG6, ZNF880, ZNF43, ADAM28, HMCN1,
SYT14, LRRC4C, KCNQ2, ST8SIA1, CHRDL1, NEFH, DLK1, IRX4, RNF182, CTNND2, FAM135B, TNXB, ZNF568, AHNAK, ZDBF2, PRKAR1B, PODXL2, SHANK1, NRG1, SYNE1, SH3RF3, BHMT2, CADPS, SNTB1, TAFA5,
TSPYL5, CADM2, FSTL1, RIPK4, PDE9A, N4BP3, FN1, RYR3, STMN2, FGF13, RUNX1T1, GALNT9, TMEM132D, LMTK3, ANK1, SOX1, JPH4, ADRA1D, CXADR, ENPP5, ADAMTSL3, INHBB, CPLX1
